GO term: cellular response to indole-3-methanol
Species: Macaca mulatta
Database: Gene Ontology annotations
Description: Any process that results in a change in state or activity of a cell (in terms of movement, secretion, enzyme production, gene expression, etc.) as a result of an indole-3-methanol stimulus.
Identifier: GO:0071681
Synonyms: cellular response to indole-3-carbinol
Parent terms: is a response to indole-3-methanol; is a cellular response to alcohol; is a cellular response to nitrogen compound
Aspect: biological process
Evidence codes: IEA electronic annotation

Genes annotated directly: involved in, IEA (5):
CTNNA1 JUP CDH1 CTNNB1 BRCA1
